Organism: Homo sapiens
Source: Harmonizome dataset TISSUES Text-mining Tissue Protein Expression Evidence Scores
Set type: tissue
Association: protein-tissue associations from automated text-mining of biomedical literature
Measurement: association by text-mining

Genes (764):
APOE, ACP3, SENP3, CD4, DNAH8, TMPRSS13, TCN2, LAP3, WDSUB1, PKD2L1, CLPB, NELFCD, TF, LAMP1, LY6E, MR1, CTSL, BACE1, ALB, IL4, ENTPD2, DECR1, ODC1, FDFT1, GPI,
POLR2I, SMARCA1, CHN2, KLF11, TLR2, UBOX5, GALP, RBM19, LMLN, KRT39, SRM, POLR3GL, BPGM, DRG1, TNF, POLI, ZC3H18, SERPINH1, PGAM2, ZMPSTE24, HAMP, TENT2, G6PD, PGAM1, LONP1,
GAPDH, MBL2, CAT, SLC19A2, MGAT4C, PGD, ZNF106, FYTTD1, GNPDA1, TSPO, PCYT2, FTL, TTC29, RBKS, IDH2, FTH1, CALR, FN1, UFM1, IL4I1, GMPR2, FIGN, LSM12, ANXA5, SUPT3H,
POLR2G, ADSL, NOS2, IL2, ME3, TBCEL, HSP90AA1, ABCF3, STIP1, MGAM, EEA1, ATP13A1, DENND2B, GLB1, FDPS, LHCGR, POLR2L, ME2, PFKM, SQLE, NPTN, TRIM9, UGGT1, PTPRD, PTPN12,
TFRC, ADGRL1, NDUFA5, RPS12, ME1, PIGK, GSX1, SHMT2, DPM1, IL10, CRK, DGKQ, NTSR1, CSN1S1, DDX19B, NT5E, DHFR, MRC1, ZFP2, BDKRB2, CTSB, AP1B1, TGFB1, MUC5B, IFNG,
IFT27, CCL3, MARCKSL1, UMPS, MORC2, TOP1, MOB1B, CPB2, ESYT2, PIGL, NOP58, ARL1, VPS41, CD40, PTPN11, AMD1, CR1, MORC1, SENP6, LPO, ENGASE, CTSS, ARID2, SHMT1, TLR4,
GPLD1, EMP2, EIF4G1, C3, PPIL2, NLRP8, SYT5, VEPH1, LMAN1, EPRS1, GRIP1, ISCA2, NDUFAB1, ACO2, DNM2, LAMP2, ZMIZ1, SLC29A3, GGACT, ZNF692, AEBP2, NDUFA1, MTPAP, TUB, AURKB,
TKT, PGS1, MVK, COQ9, RBM25, ABCA3, GNPNAT1, CLASP1, TIMM17A, UQCRFS1, RPL24, MOB1A, MOCS2, MRC2, AIMP2, NME1-NME2, PLCB4, RASGEF1B, PRDX6, MCM10, TBPL1, TRIM55, ANK1, MCM4, MARCKS,
CD209, RAB1A, AHCY, PRODH, GAPDHS, ZNF347, TKTL2, GSR, NGLY1, OAS3, RACK1, CD79A, KNG1, HMGA1, SLC2A4RG, PRF1, HLA-B, DGKA, PPA1, ZNF224, CD86, PIAS2, CSHL1, GNPAT, ARHGEF11,
SYT11, ITGA2, PTDSS1, POLR2E, PCBP4, PELI1, NME2, AKR1A1, APOL1, ACTA2, HMGCR, UPRT, APRT, UBE4B, ANAPC4, CDC23, TAT, SIRPA, PCDHGA10, ENDOG, BOP1, CCL4, SERPINA4, PSME4, EZR,
LTF, XRN2, SOCS2, CDK12, HEBP2, PLA2G1B, PYGB, CD55, MYD88, PYGL, SGO1, RPIA, CSF2, CCL5, RAB2A, ANAPC11, PEAR1, PYGM, EFS, SMARCA4, SRI, ALPP, IFNA1, SMARCA2, MMP11,
COQ7, NMT1, CYP51A1, MAPK4, RAB32, ADK, LGALS3, AK2, GLUD2, CHM, RAB5B, H2AC20, H2AC19, H2AC18, PTS, RAB5A, DNAH9, PIGB, RARS2, SMC5, SIRT2, HINFP, PGLS, CTRL, GPT2,
THY1, ALPG, MARS1, ALPL, TDH, ARL3, PLCB1, CDK1, CSNK2B, SRC, NAV2, TYMS, RAC3, DNASE2B, PTMS, RAC1, PIWIL1, CDK10, EEF1B2, A2M, SNORA29, PRSS1, CD69, ZBTB25, CST4,
SLC46A1, CETN1, DNASE2, CCNB2, OASL, PARP3, LPIN3, DYNC2H1, SPTA1, CPM, NEK1, CCL2, PC, PI3, PRMT6, SLC35G5, G6PC1, MAF1, MDH1, PTPN1, ARHGEF19, CAPN7, USP9X, UBE4A, SMPD1,
KRT18, F2, GLUD1, ADA, SIX4, RNASEH1, TMSB10, IL31RA, RPAP3, MCMBP, PARG, FECH, LYZ, EIF4E, OAS2, NOP56, CBS, RAC2, DDX24, DUT, DNTT, DHODH, GDA, CPSF1, CKAP4,
YKT6, SEC24B, PRPF19, ICAM3, SLC29A2, MYO1B, PTAFR, CPSF3, LGALS7, ARL2, HNRNPF, KLHL21, SEC63, PARP1, MAT1A, GSTA3, MBD5, GSTA4, SEC61A1, GSTA2, CAST, FBF1, B4GALT6, NAGPA, PABPC1,
GSTA1, REL, CCNK, VPS4A, CDK7, GPR176, FPGS, SNRNP200, PLK1, FLOT1, SRRM1, TOX, PLBD2, IL1B, CSK, PPP3R1, ARSD, GPT, CRP, KTN1, SLC27A2, ASAP1, PIGT, MBOAT2, EPX,
RFK, ATP12A, ATP4A, UBE2L3, CTSA, WDR20, NFIC, S100A9, NFIX, U2AF2, PPP5C, KCNK3, AKAP13, TUBA1A, PEX14, TDP1, TUBGCP4, IL2RA, GTF3C1, STRBP, NUDC, ZFR, SERPINB6, SELENOI, CLTRN,
ARSL, ACE, AZU1, CD40LG, RAG2, PTPN3, IL1A, ITGAM, LRRC25, AADACL3, ALAD, CD68, ISYNA1, CUL2, RBM15, NGB, LGALS13, GPR148, SPAG6, DNAI1, YJU2B, FSCN1, CDC16, TRIM63, CDC27,
AARS1, ADD1, DDX47, ANK2, GPR135, TAMALIN, TCN1, PRMT5, SRPX2, FOXRED1, C2, PLEK, GADD45G, MAP2K1, VRK1, AFM, CETN3, SDHB, FCN2, ABCG4, AKTIP, NID1, SYT7, CNR1, GOLPH3,
SCG3, RNASET2, DNAH14, DNAH12, UBE2A, TXK, DEAF1, UBE2I, FKBP1A, WARS1, PPID, MYO10, ABCA2, CDK20, NOS1, UPP1, APEH, NOXA1, EEF1A1P6, CDK8, RBX1, H1-0, CCNC, NOXO1, VPS72,
SPTBN1, NHERF2, DNAH5, NOX3, BACE2, NAV1, OAS1, UBE2N, AMT, DHDH, HNRNPDL, GLDC, TOLLIP, PHF12, SHD, CAPN1, EEF1A1, UBE2D2, PARVA, GSN, PIGY, STING1, TNFRSF4, CCL8, GZMK,
HSPA4, PEX19, TFCP2, BMX, IL17C, SKAP2, NEK2, RAB13, PDE11A, TINF2, MAN1A1, CTBP2, FBP1, STXBP1, SMOX, PTPRC, PFKFB2, PRKCI, CACNA1H, SH3BP5, ALAS1, SPAG1, AK1, RFC2, PLA2G7,
GLRX, ICMT, MTAP, MPI, GCM1, PAPSS1, RNF31, CDK9, NDUFS8, SEPTIN5, SEPSECS, DVL1, PRMT1, DCTD, SFTPB, CDC6, HLA-DMA, AMPD3, CAMK2B, MAN2B1, ITK, SNAP91, SPAST, FSCN3, LAMC1,
VAMP1, FSCN2, POLL, GDF6, MATK, FUS, EIF2AK4, CTSH, TUBB, ACSS2, CCNE1, SCN3A, PIK3C3, AXIN1, FANCL, WEE1, PGM3, GPR162, IMPA1, ITPR3, ADIPOQ, CD5, SPTB, SCD, UNG,
EPGN, SCX, ADCY4, IGLL5, CENPV, ZC3H13, CYBA, ADCY7, CACNA1F, ITPR1, EPB41, EEF2, A4GALT, CXCR2, SPTLC2, AVIL, NOX1, ENTPD8, MCOLN1, NUTF2, ZNF79, DMRTA1, SOD1, ADCY5, ACP2,
MYEF2, FCN3, DPAGT1, SART1, BBOX1, CAMK2G, TAP1, LAMB2, CA1, SCN8A, ADCY1, UGP2, ADCY9, PTOV1, ADCY3, TIMELESS, TP53INP1, BCO1, GFER, IRGM, SPAG7, COLEC12, LEMD3, KCNJ13, HNRNPC,
RRM1, RPL5, TNFRSF11A, EDN1, PDXK, OGDH, ASNS, LBR, LMNA, ABCC3, TCHH, ENTPD3, POR, HSPD1, NAT1, UNC13D, LRP5, ARSA, BTK, ADCY10, ACP1, CRAT, ARG1, TGFBR1, NRGN,
PRRC2A, LMX1B, PFKFB3, TYRO3, ADCY8, CXCL10, ELAVL1, PHLDA1, DNAJB1, CFB, DHX9, NOX4, PPP1R12A, MSRA, TACSTD2, CTNNBIP1, DYNC1H1, MGAT5, RPL27, ADCY6, GSX2, SHC4, CAPNS1, STAT1, FCER2,
GLI1, CCR5, PEPD, ZC3H12D, EIF3A, RNH1, PDP1, PBK, PYCR1, PMP2, CSNK2A1, ESPN, IARS1, TP63, IFNGR1, SLC6A1, ECM1, CFAP410, GNMT, IMMT, CALM3, CALM2, CALM1, MAPK11, MCM7,
ANTXR1, EFNA5, CDK5, OAZ1, FURIN, RHOQ, DPP7, RBSN, ARSB, HRK, ACHE, TRAC, METTL13, TIPARP

Gene list: trypanosomoid form
Any of a genus (Trypanosoma) of parasitic flagellate protozoans that infest the blood of various vertebrates including humans, are usually transmitted by the bite of an insect, and include some that cause serious disease (as sleeping sickness). (BRENDA Tissue and Enzyme Source Ontology, BTO_0000092)
